# calyculin A

Organism: Homo sapiens
Source: Harmonizome dataset CTD Gene-Chemical Interactions
Set type: chemical
Association: gene-chemical associations by manual literature curation
Measurement: association by literature curation

A monoterpenoid that has formula C50H81N4O15P. (Chemical Entities of Biological Interest Ontology, CHEBI_41791)

Genes (29):
AANAT, AKT1, ARHGEF17, CALR, CASR, CCND1, CREBBP, CTNNB1, EIF4EBP1, GFAP, GSK3B, LCP1, LIF, MYL9, NEFL, NEFM, PDX1, PPP1CC, PRKG1, RB1, RBL1, RBL2, RELA, REN, RPS6,
SHC1, SLC12A2, STAT3, VIM

Link: http://ctdbase.org/detail.go?type=chem&acc=C059041
